LIN28B (lin-28 RNA binding posttranscriptional regulator B)
Homo sapiens, ChEA3 tissue library, osteoblast

Content: genes co-expressed with the factor in samples of this tissue

Co-expressed genes (300):
GATA3, LHX1, CHRNA1, GZMB, ARHGAP4, ALPK3, TNNC1, WNT3A, AMH, DUSP9, L1CAM, KCNQ2, ELAVL2, NOP56P2, NNAT, DUX4L13, GH2, IGHVII-65-1, MYBPC1, PRRT4, SAGE1, MYH7, AC006022.4, AF238380.8, FAM166AP1,
FGF4, FIGLA, IL6RP1, MS4A13, OR7E83P, RP11-230C9.1, RP5-1100H13.3, RP5-831C21.1, SPIC, TRIM49D1, YY1P1, SFRP5, TNNI1, SMYD1, RP11-320N7.1, XAGE1A, MYO18B, MYMK, CHRND, ADGRA1, EPHA7, ACTA1, BPIFA1, KLHL41, MAGEA2,
MSTN, C6orf15, OR10R3P, GPR179, ACTC1, PAX7, PRF1, GATA5, MYF5, PRAME, RP1-302G2.5, SHD, F13A1, NPY5R, WT1, VGLL2, KCNH2, MYOD1, IRS4, AC006548.26, AC073464.11, AP000362.1, CASP1P1, CH17-60O17.1, CH17-60O17.4,
CTD-2272G21.1, CTD-2526L21.2, CTD-2587H24.4, CTD-2651B20.2, CYP4F32P, DUX4L10, DUX4L11, DUX4L14, DUX4L15, ENSAP3, FAM8A3P, FGFR1OP2P1, GKN3P, HBZ, HMGB1P29, IGHV3-42, IGHV3-79, IGLV3-29, IGLV7-46, KRTAP8-2P, MGAT2P1, MRPL50P1, MTCO2P4, MYCLP2, NCOR1P3,
OR8S21P, PPP1R2P5, RP11-1149M3.2, RP11-130N24.2, RP11-16F15.4, RP11-179A10.3, RP11-197B12.1, RP11-294C11.11, RP11-294C11.3, RP11-300I6.5, RP11-366M4.14, RP11-408E5.4, RP11-432M8.19, RP11-544M22.3, RP11-636N17.1, RP11-983G14.2, RP4-607J2.1, RPP40P2, SSR1P2, TRBV12-2, TRIM43CP, UGT1A5, USP17L12, USP17L21, VDAC1P12,
VN1R91P, GAGE12C, GAGE12D, LA16C-349E11.1, MAGEB2, PPP1R26P3, RP1-66C13.4, RPL7P3, TRIM51BP, UNCX, RP6-24A23.6, KLHL40, GABRA3, TAC3, MEPE, RAPSN, DUSP13B, FNDC5, HOXB8, GATA4, MYL2, AVPR2, CBFA2T3, TNNT2, NCAPGP2,
NRAP, BEND4, MYL1, LHX6, LBX1, NKX2-1, BECN2, UTF1, MMP9, HOXB6, POU4F1, CIR1P2, GALNT13, CDH15, SBK2, PAGE2, HOXB5, MYOG, KIF26A, NGFR, CAMKV, UTS2R, CDX2, MYL11, MYBPH,
SOX8, ASB5, OR2W3, MAGEB6, MNX1, HOXB9, FITM1, TNFRSF13C, MAPK15, RP11-723C11.2, FLT4, RASGRF1, TRIM58, RP11-775A1.2, C19orf33, PLPPR3, HOXB3, FOXD3, WSCD1, NKX2-4, CT45A10, XIRP2, KLK8, NKAIN4, SGCA,
NES, PRR35, SOX21, CAV3, HMX1, SP9, MYO3A, MSI2, MAGEA1, ARPP21, PITX3, FOXO6, CKM, TCF15, EN2, NKX3-2, CHRNG, FGFR4, RBFOX1, MB, HS3ST5, CHRNB1, MGAT5B, IGFBPL1, CHRNA4,
MEGF10, ELMOD1, HOOK1, SLITRK5, PAGE5, JPH1, SLAIN1, GATM, KCNQ4, PNMT, FRMPD1, IGLV11-55, AC079987.2, RP13-26D14.2, TNNT3, OLIG2, TIE1, TP73, AC144838.2, OR4K3, OR5D3, RP11-261B23.2, RP11-361M10.4, TRIM53BP, ACTB,
LRRC17, MYF6, FXYD6, PIK3AP1, TESC, TRGV2, ACTN2, FAM163B, BMP7, ARHGAP40, MPO, VASH2, SLC35F1, MUSK, SFTA3, RYR1, MAGEA4, DMP1, LTK, PDX1, YBX2, WNK2, RP1-85D24.1, CORO7, GABRQ,
FXYD6-FXYD2, CD37, CABP7, TLX3, KCNJ4, SLC6A16, RP11-551L14.8, TMEM229A, ZBED10P, EPHA8, CAMSAP3, HOXB7, NPY, HEY1, COX6A2, VAMP8, MATK, DOK7, PLEKHG3, QRFPR, ADGRG6, TBX20, CECR2, ILF3, SMPX
